Organism: Xenopus tropicalis
Source: Alliance of Genome Resources disease annotations
Evidence codes: IEA electronic annotation

Associated genes (1):
- bag3 (BAG cochaperone 3): implicated via orthology, IEA based on BAG3 (Hsa), bag3 (Dre)

Disease: myofibrillar myopathy 6
A myofibrillar myopathy that is characterized by onset in the first decade of progressive generalized and proximal muscle weakness, respiratory insufficiency, cardiomyopathy, and skeletal deformities related to muscle weakness and that has material basis in heterozygous mutation in the BAG3 gene on chromosome 10q26.
Identifier: DOID:0080097
Synonyms: BAG3-related myofibrillar myopathy; MFM6
Parent terms: is a autosomal dominant disease; is a myofibrillar myopathy
